microRNA set: regulation of DNA-templated transcription elongation (GO:0032784)
Species: Mus musculus
Database: miEAA, GO Annotations indirect mature

microRNAs (34):
mmu-let-7b-5p, mmu-miR-10a-5p, mmu-miR-10b-5p, mmu-miR-1195, mmu-miR-1199-5p, mmu-miR-1927, mmu-miR-1946a, mmu-miR-1955-5p, mmu-miR-19b-3p, mmu-miR-26a-5p, mmu-miR-298-5p, mmu-miR-3065-5p, mmu-miR-3082-5p, mmu-miR-3089-5p, mmu-miR-30e-5p, mmu-miR-329-3p, mmu-miR-339-5p, mmu-miR-362-3p, mmu-miR-378a-3p, mmu-miR-425-5p, mmu-miR-451a, mmu-miR-466f-3p, mmu-miR-466q, mmu-miR-467f, mmu-miR-546,
mmu-miR-6418-3p, mmu-miR-665-3p, mmu-miR-669c-3p, mmu-miR-6934-3p, mmu-miR-706, mmu-miR-709, mmu-miR-7b-5p, mmu-miR-804, mmu-miR-876-5p
